Organism: Mus musculus
Source: Mouse Genome Informatics, Mammalian Phenotype annotations of single-gene genotypes (part 2 of 2)

Genes whose perturbation gives this phenotype, continued:
- Lrrc4b: Lrrc4b<em1(IMPC)J>/Lrrc4b<em1(IMPC)J>
- Lsm1: Lsm1<tm1b(EUCOMM)Hmgu>/Lsm1<tm1b(EUCOMM)Hmgu>
- Ltbp4: Ltbp4<em1(IMPC)Tcp>/Ltbp4<em1(IMPC)Tcp>
- Ltn1 (listerin E3 ubiquitin protein ligase 1): Ltn1<lister>/Ltn1<lister> PMID:19196968
- Luc7l3: Luc7l3<em1(IMPC)J>/Luc7l3<+>
- Magel2: Magel2<tm1Stw>/Magel2<tm1Stw> PMID:27436578
- Map4: Map4<em1Coop>/Map4<em1Coop> PMID:39473976; Map4<em2Coop>/Map4<em2Coop> PMID:39473976
- Mapk8ip2: Mapk8ip2<tm1.1Gol>/Mapk8ip2<tm1.1Gol> PMID:21048139
- Mapt: Mapt<tm1b(EUCOMM)Hmgu>/Mapt<tm1b(EUCOMM)Hmgu>
- Marchf6 (membrane associated ring-CH-type finger 6): Marchf6<tm1b(EUCOMM)Hmgu>/Marchf6<tm1b(EUCOMM)Hmgu>
- Matr3: Matr3<em1Tcp>/Matr3<em1Tcp> PMID:33082323
- Mbd5: Mbd5<Gt(Ayu21-B205)Imeg>/Mbd5<+> PMID:25001218
- Mbnl3: Mbnl3<tm1.1Sws>/Mbnl3<tm1.1Sws> PMID:23660517; Mbnl3<tm1.1Sws>/Y PMID:23660517
- Mcu: Mcu<Gt(IST11669F8)Tigm>/Mcu<Gt(IST11669F8)Tigm> PMID:24212091
- Mecp2: Mecp2<tm1.1Jtc>/Y PMID:24283265; Mecp2<tm1Nlnd>/Y PMID:30402709; Mecp2<tm1.1Bird>/Y PMID:30402709
- Med12l: Med12l<em1(IMPC)J>/Med12l<em1(IMPC)J>
- Mettl18: Mettl18<em1(IMPC)J>/Mettl18<em1(IMPC)J>
- Mgat2: Mgat2<tm1.1Jxm>/Mgat2<tm1.1Jxm> PMID:11805078
- Mib2: Mib2<tm1a(EUCOMM)Wtsi>/Mib2<tm1a(EUCOMM)Wtsi>
- Micu1: Micu1<em#Fink>/Micu1<em#Fink> PMID:27477272
- Minar2 (membrane integral NOTCH2 associated receptor 2): Minar2<tm1b(KOMP)Wtsi>/Minar2<tm1b(KOMP)Wtsi> PMID:32954300
- Mir129-2: Mir129-2<em1(IMPC)Kmpc>/Mir129-2<em1(IMPC)Kmpc>
- Mir34a: Mir34a<tm1.2Arte>/Mir34a<tm1.2Arte> PMID:25348795
- mpc121H: mpc121H/mpc121H PMID:27534441
- Mpdz (multiple PDZ domain crumbs cell polarity complex component): Mpdz<em1(IMPC)J>/Mpdz<em1(IMPC)J>
- Mphosph10: Mphosph10<em1(IMPC)J>/Mphosph10<+>
- Mprip: Mprip<em1(IMPC)J>/Mprip<+>
- Mpz: Mpz<em1(IMPC)Tcp>/Mpz<em1(IMPC)Tcp>
- Mrps5: Mrps5<tm1b(EUCOMM)Wtsi>/Mrps5<+>
- Msantd1: Msantd1<tm1.1(KOMP)Vlcg>/Msantd1<tm1.1(KOMP)Vlcg>
- Mthfsl: Mthfsl<tm1b(EUCOMM)Hmgu>/Mthfsl<tm1b(EUCOMM)Hmgu>
- Mtm1: Mtm1<tm1.1Jman>/Y PMID:22068590; Mtm1<Gt(OST290577)Lex>/Y PMID:23109424
- Mtmr12: Mtmr12<tm1b(KOMP)Wtsi>/Mtmr12<tm1b(KOMP)Wtsi>
- Muc3a: Muc3a<em1(IMPC)J>/Muc3a<em1(IMPC)J>
- Musk: Musk<tm1.1Vwi>/Musk<tm2Vwi> PMID:18718936; Musk<tm1.2Ics>/Musk<tm1.2Ics> PMID:25810523
- Mybpc1: Mybpc1<em1Lbmc>/Mybpc1<+>
- Mybpc2: Mybpc2<tm1Ssad>/Mybpc2<tm1Ssad> PMID:33888578
- Mybphl: Mybphl<tm1a(KOMP)Wtsi>/Mybphl<tm1a(KOMP)Wtsi>
- Mydgf: Mydgf<em1(IMPC)Hmgu>/Mydgf<em1(IMPC)Hmgu>
- Myh1: Myh1<tm1Lnwd>/Myh1<tm1Lnwd> PMID:9382868; Myh1<tm1b(KOMP)Wtsi>/Myh1<tm1b(KOMP)Wtsi>
- Myh4: Myh4<tm1Lnwd>/Myh4<tm1Lnwd> PMID:9382868
- Myo6: Myo6<em1(IMPC)Tcp>/Myo6<em1(IMPC)Tcp>
- Myom2 (myomesin 2): Myom2<em1(IMPC)J>/Myom2<em1(IMPC)J>
- Myoz1: Myoz1<tm1b(EUCOMM)Hmgu>/Myoz1<tm1b(EUCOMM)Hmgu>
- Myt1l: Myt1l<em1Jdd>/Myt1l<+> PMID:34614421
- Nacc1: Nacc1<em1(IMPC)Hmgu>/Nacc1<em1(IMPC)Hmgu>
- Nadsyn1: Nadsyn1<tm1b(KOMP)Wtsi>/Nadsyn1<tm1b(KOMP)Wtsi>
- Napb: Napb<tm1b(EUCOMM)Hmgu>/Napb<+>
- Nav1: Nav1<em1(IMPC)Mbp>/Nav1<em1(IMPC)Mbp>
- Ncf2: Ncf2<tm1a(EUCOMM)Wtsi>/Ncf2<tm1a(EUCOMM)Wtsi>
- Ncs1: Ncs1<tm1b(EUCOMM)Hmgu>/Ncs1<tm1b(EUCOMM)Hmgu>
- Ndrg1 (N-myc downstream regulated gene 1): Ndrg1<tm2b(KOMP)Wtsi>/Ndrg1<tm2b(KOMP)Wtsi>
- Neb: Neb<m1Anu>/Neb<m2Anu> PMID:32066503
- Nectin4: Nectin4<em1(IMPC)J>/Nectin4<+>
- Negr1: Negr1<tm1b(KOMP)Wtsi>/Negr1<tm1b(KOMP)Wtsi>
- Neil2: Neil2<em1(IMPC)J>/Neil2<em1(IMPC)J>
- Nek1: Nek1<em1(IMPC)Bay>/Nek1<em1(IMPC)Bay>
- Nemf: Nemf<tvrm116>/Nemf<tvrm116> PMID:32934225; Nemf<pdft>/Nemf<pdft> PMID:32934225
- Nkx1-1 (NK1 homeobox 1): Nkx1-1<tm1Tlu>/Nkx1-1<tm1Tlu> PMID:14645517
- nmf118: nmf118/nmf118
- nmf62: nmf62/nmf62
- nmf65: nmf65/nmf65
- Notum: Notum<em1(IMPC)Tcp>/Notum<+>
- Noxa1: Noxa1<em1(IMPC)Ccpcz>/Noxa1<em1(IMPC)Ccpcz>
- Npc1: Npc1<nmf164>/Npc1<nmf164> PMID:22048958; Npc1<m1N>/Npc1<m1N> PMID:22048958
- Nr2f1: Nr2f1<tm1Mjts>/Nr2f1<+> PMID:31600777
- Nrcam: Nrcam<20884>/Nrcam<20884> PMID:19793967
- Nrdc: Nrdc<tm1Eiin>/Nrdc<tm1Eiin> PMID:19935654
- Nrxn1: Nrxn1<tm1b(KOMP)Wtsi>/Nrxn1<tm1b(KOMP)Wtsi>
- Nsun2: Nsun2<tm1a(EUCOMM)Wtsi>/Nsun2<tm1a(EUCOMM)Wtsi> PMID:24652767
- Nt5dc2: Nt5dc2<em1(IMPC)J>/Nt5dc2<em1(IMPC)J>
- Ntaq1: Ntaq1<tm1.1(KOMP)Vlcg>/Ntaq1<tm1.1(KOMP)Vlcg>
- Nucks1: Nucks1<tm1b(EUCOMM)Hmgu>/Nucks1<tm1b(EUCOMM)Hmgu>
- Oaz2: Oaz2<em1(IMPC)J>/Oaz2<em1(IMPC)J>
- Ofcc1: Ofcc1<em1(IMPC)J>/Ofcc1<em1(IMPC)J>
- Olfml2b: Olfml2b<em1(IMPC)J>/Olfml2b<em1(IMPC)J>
- Otub1: Otub1<tm1b(EUCOMM)Hmgu>/Otub1<+>
- Otud7a: Otud7a<em1Cpsc>/Otud7a<em1Cpsc> PMID:29395075
- P3h1: P3h1<tm1b(EUCOMM)Wtsi>/P3h1<tm1b(EUCOMM)Wtsi>
- Pacs2: Pacs2<tm1a(EUCOMM)Hmgu>/Pacs2<tm1a(EUCOMM)Hmgu>
- Padi1: Padi1<em1(IMPC)J>/Padi1<em1(IMPC)J>
- Palmd: Palmd<em1(IMPC)J>/Palmd<em1(IMPC)J>
- Park7: Park7<tm1Dsp>/Park7<tm1Dsp> PMID:23019375; Park7<tm1Cai>/Park7<tm1Cai> PMID:18187333
- Parp1: Parp1<tm1b(EUCOMM)Hmgu>/Parp1<tm1b(EUCOMM)Hmgu>
- Patl1: Patl1<tm1b(EUCOMM)Wtsi>/Patl1<+>
- Pbx4: Pbx4<em2Hncs>/Pbx4<em2Hncs> PMID:38230761
- Pcdh9: Pcdh9<tm1.1(KOMP)Vlcg>/Pcdh9<+>
- Pcdha9: Pcdha9<em1Zhxu>/Pcdha9<em1Zhxu> PMID:38467605; Pcdha9<em2Zhxu>/Pcdha9<em2Zhxu> PMID:38467605
- Pcyox1l: Pcyox1l<em1(IMPC)J>/Pcyox1l<em1(IMPC)J>
- Pde4c: Pde4c<tm1.1(KOMP)Wtsi>/Pde4c<tm1.1(KOMP)Wtsi>
- Pdp1: Pdp1<em1(IMPC)Mbp>/Pdp1<em1(IMPC)Mbp>
- Pdxp: Pdxp<tm1.2Ango>/Pdxp<tm1.2Ango> PMID:30327125
- Pepd: Pepd<tm1b(KOMP)Wtsi>/Pepd<tm1b(KOMP)Wtsi>
- Pgam2: Pgam2<em1(IMPC)Bay>/Pgam2<em1(IMPC)Bay>
- Phldb1: Phldb1<em1(IMPC)J>/Phldb1<em1(IMPC)J>
- Pik3c3: Pik3c3<tm1a(EUCOMM)Wtsi>/Pik3c3<+>
- Pip5k1c: Pip5k1c<tm1b(KOMP)Wtsi>/Pip5k1c<+>
- Pitx3 (paired-like homeodomain transcription factor 3): Pitx3<eyl>/Pitx3<eyl> PMID:20033184
- Pla2g10: Pla2g10<tm1b(EUCOMM)Hmgu>/Pla2g10<tm1b(EUCOMM)Hmgu>
- Pla2g6: Pla2g6<m1Sein>/Pla2g6<m1Sein> PMID:19893029; Pla2g6<m1J>/Pla2g6<m1J> PMID:22442204
- Plaa: Plaa<em1Pmi>/Plaa<em1Pmi> PMID:28413018
- Plau: Plau<tm1b(EUCOMM)Wtsi>/Plau<tm1b(EUCOMM)Wtsi>
- Plod1: Plod1<tm1b(EUCOMM)Hmgu>/Plod1<tm1b(EUCOMM)Hmgu>
- Pmp22: Pmp22<Tr-3H>/Pmp22<+> PMID:12359155; Pmp22<Tr-2H>/Pmp22<+> PMID:12359155; Pmp22<Tr-1H>/Pmp22<+> PMID:12359155
- Pomk: Pomk<Gt(OST243203)Lex>/Pomk<Gt(OST243203)Lex> PMID:21746835
- Ppargc1a: Ppargc1a<tm1Dpk>/Ppargc1a<tm1Dpk> PMID:15760270
- Ppfibp2: Ppfibp2<em1(IMPC)Tcp>/Ppfibp2<em1(IMPC)Tcp>
- Ppig: Ppig<em1(IMPC)J>/Ppig<+>
- Ppip5k2: Ppip5k2<tm1b(EUCOMM)Wtsi>/Ppip5k2<+>
- Ppp2r3a: Ppp2r3a<tm1(KOMP)Mbp>/Ppp2r3a<tm1(KOMP)Mbp>
- Ppp2r5c: Ppp2r5c<Gt(XP0444)Wtsi>/Ppp2r5c<Gt(XP0444)Wtsi> PMID:24425002; Ppp2r5c<em1(IMPC)Mbp>/Ppp2r5c<em1(IMPC)Mbp>
- Prdm10: Prdm10<tm1b(EUCOMM)Hmgu>/Prdm10<+>
- Prg4: Prg4<em1(IMPC)Ccpcz>/Prg4<em1(IMPC)Ccpcz>
- Prkab1: Prkab1<tm1b(KOMP)Wtsi>/Prkab1<tm1b(KOMP)Wtsi>
- Prkch: Prkch<tm1b(EUCOMM)Hmgu>/Prkch<tm1b(EUCOMM)Hmgu>
- Prom2: Prom2<tm1.1(KOMP)Vlcg>/Prom2<tm1.1(KOMP)Vlcg>; Prom2<tm1.1(KOMP)Vlcg>/Prom2<+>
- Psd4: Psd4<tm1.1(KOMP)Vlcg>/Psd4<tm1.1(KOMP)Vlcg>
- Psip1: Psip1<Gt(betageo)1Hgs>/Psip1<Gt(betageo)1Hgs> PMID:16980622
- Pstpip2 (proline-serine-threonine phosphatase-interacting protein 2): Pstpip2<em1(IMPC)Tcp>/Pstpip2<em1(IMPC)Tcp>
- Ptpra: Ptpra<tm1b(EUCOMM)Hmgu>/Ptpra<tm1b(EUCOMM)Hmgu>
- Ptprd: Ptprd<tm2a(KOMP)Wtsi>/Ptprd<tm2a(KOMP)Wtsi>
- Ptprr: Ptprr<tm1Wjh>/Ptprr<tm1Wjh> PMID:17266727
- Pus1: Pus1<em1(IMPC)J>/Pus1<em1(IMPC)J>
- Pycr2: Pycr2<m1J>/Pycr2<m1J> PMID:33734376
- Pygm: Pygm<tm1.1Adru>/Pygm<tm1.1Adru> PMID:22730558; Pygm<em1(IMPC)J>/Pygm<em1(IMPC)J>
- Rab11fip5: Rab11fip5<tm1.1(KOMP)Vlcg>/Rab11fip5<tm1.1(KOMP)Vlcg>
- Rab5a: Rab5a<tm1b(KOMP)Wtsi>/Rab5a<tm1b(KOMP)Wtsi>
- Rab6b (RAB6B, member RAS oncogene family): Rab6b<em1(IMPC)J>/Rab6b<em1(IMPC)J>
- Rabgap1: Rabgap1<tm1b(EUCOMM)Hmgu>/Rabgap1<tm1b(EUCOMM)Hmgu>
- Ramp1: Ramp1<tm1b(EUCOMM)Wtsi>/Ramp1<tm1b(EUCOMM)Wtsi>
- Raver2: Raver2<em1(IMPC)J>/Raver2<em1(IMPC)J>
- Rbfox3: Rbfox3<tm1a(EUCOMM)Hmgu>/Rbfox3<tm1a(EUCOMM)Hmgu>
- Rbm6: Rbm6<em1(IMPC)J>/Rbm6<em1(IMPC)J>
- Rbp1: Rbp1<tm2b(EUCOMM)Hmgu>/Rbp1<tm2b(EUCOMM)Hmgu>
- Rec9: Rec9/?
- Rhobtb3: Rhobtb3<tm1a(KOMP)Wtsi>/Rhobtb3<tm1a(KOMP)Wtsi> PMID:24652767
- Rmnd5b: Rmnd5b<em1(IMPC)J>/Rmnd5b<em1(IMPC)J>
- Rnd3: Rnd3<Gt(OST364657)Lex>/Rnd3<Gt(OST364657)Lex> PMID:21552537; Rnd3<tm1b(EUCOMM)Hmgu>/Rnd3<+>
- Rnf10: Rnf10<tm1b(KOMP)Wtsi>/Rnf10<tm1b(KOMP)Wtsi>
- Rnf135: Rnf135<em1(IMPC)Tcp>/Rnf135<em1(IMPC)Tcp>
- Rnf170 (ring finger protein 170): Rnf170<Gt(OST104375)Lex>/Rnf170<Gt(OST104375)Lex> PMID:26433933
- Rogdi: Rogdi<tm1.2Ics>/Rogdi<tm1.2Ics> PMID:38172607
- Ropn1l (ropporin 1-like): Ropn1l<tm1b(EUCOMM)Wtsi>/Ropn1l<tm1b(EUCOMM)Wtsi>
- Rora: Rora<sg>/Rora<sg> PMID:9520475; Rora<tm1Mba>/Rora<tm1Mba> PMID:9520475
- Rpain: Rpain<em1(IMPC)J>/Rpain<+>
- Rps2 (ribosomal protein S2): Rps2<tm1.1Geno>/Rps2<+> PMID:34103648
- Rrs1: Rrs1<tm1.1(KOMP)Vlcg>/Rrs1<+>
- Runx3: Runx3<tm1b(KOMP)Wtsi>/Runx3<+>
- Rwdd3 (RWD domain containing 3): Rwdd3<tm1b(KOMP)Wtsi>/Rwdd3<+>
- Ryr1: Ryr1<tm2.1Itl>/? PMID:23070698; Ryr1<m1Nisw>/Ryr1<+> PMID:25564733
- Sack1h: Fam83h<em1(IMPC)Ccpcz>/Fam83h<em1(IMPC)Ccpcz>
- Sacs: Sacs<tm2Bebr>/Sacs<tm2Bebr> PMID:25260547
- Sars1: Sars1<tm1.1(KOMP)Vlcg>/Sars1<+>
- Scamp2: Scamp2<em1(IMPC)J>/Scamp2<em1(IMPC)J>
- Scaper: Scaper<tm1b(EUCOMM)Hmgu>/Scaper<tm1b(EUCOMM)Hmgu>
- Scgb1c1: Scgb1c1<em1(IMPC)J>/Scgb1c1<em1(IMPC)J>
- Scn8a: Scn8a<9J>/Scn8a<9J> PMID:26807988
- Scube3: Scube3<m1Mhda>/Scube3<m1Mhda> PMID:27815347
- Scyl1: Scyl1<mdf>/Scyl1<mdf> PMID:7595654; Scyl1<tm1.1Spel>/Scyl1<tm1.1Spel> PMID:23175812; Scyl1<tm1.1Spel>/Scyl1<tm1.1Spel> PMID:29437892
- Sdf2l1: Sdf2l1<em1(IMPC)J>/Sdf2l1<em1(IMPC)J>
- Sec61a2: Sec61a2<em1(IMPC)J>/Sec61a2<em1(IMPC)J>
- Selenop: Selenop<tm1Rfb>/Selenop<tm1Rfb> PMID:22487427
- Serac1: Serac1<em1Bcgen>/Serac1<em1Bcgen> PMID:35235340
- Serp2: Serp2<em1(IMPC)J>/Serp2<em1(IMPC)J>
- Setd5: Setd5<tm1a(EUCOMM)Wtsi>/Setd5<+>
- Sfswap: Sfswap<em1(IMPC)J>/Sfswap<+>
- Sfxn1: Sfxn1<tm1b(EUCOMM)Wtsi>/Sfxn1<tm1b(EUCOMM)Wtsi>
- Sgca: Sgca<tm2Kcam>/Sgca<tm2Kcam> PMID:28797108
- Sgcd: Sgcd<tm1Mcn>/Sgcd<tm1Mcn> PMID:28797108
- Sh3d19: Sh3d19<em1(IMPC)J>/Sh3d19<em1(IMPC)J>
- Sh3gl2 (SH3-domain GRB2-like 2): Sh3gl2<tm1b(EUCOMM)Wtsi>/Sh3gl2<tm1b(EUCOMM)Wtsi>
- Sh3tc1: Sh3tc1<tm1b(EUCOMM)Hmgu>/Sh3tc1<tm1b(EUCOMM)Hmgu>
- Sh3tc2: Sh3tc2<m1J>/Sh3tc2<m1J> PMID:28355569
- Shank3: Shank3<tm1.2Bux>/Shank3<tm1.2Bux> PMID:24652766
- Sipa1l1: Sipa1l1<tm1.1(KOMP)Vlcg>/Sipa1l1<tm1.1(KOMP)Vlcg>
- Slc17a2: Slc17a2<em1(IMPC)J>/Slc17a2<em1(IMPC)J>
- Slc18a3: Slc18a3<tm1Mca>/Slc18a3<tm1Mca> PMID:16950158
- Slc25a42: Slc25a42<em1(IMPC)J>/Slc25a42<+>
- Slc25a46: Slc25a46<em1(IMPC)J>/Slc25a46<+>; Slc25a46<atc>/Slc25a46<atc> PMID:28376086
- Slc26a4: Slc26a4<tm1.1Dontu>/Slc26a4<tm1.1Dontu> PMID:21811566
- Slc27a6: Slc27a6<em1(IMPC)J>/Slc27a6<em1(IMPC)J>
- Slc30a4: Slc30a4<em1(IMPC)Tcp>/Slc30a4<em1(IMPC)Tcp>
- Slc33a1: Slc33a1<tm1.1Lpu>/Slc33a1<+> PMID:24828632
- Slc6a8: Slc6a8<tm1e(KOMP)Wtsi>/Y PMID:30013483
- Slc9a5: Slc9a5<em1(IMPC)J>/Slc9a5<em1(IMPC)J>
- Slurp1: Slurp1<tm1b(EUCOMM)Hmgu>/Slurp1<tm1b(EUCOMM)Hmgu>
- Smarcd3: Smarcd3<em1(IMPC)J>/Smarcd3<+>
- Smn1: Smn1<tm1.1Dscd>/Smn1<tm1.1Dscd> PMID:20705738; Smn1<tm1Msd>/Smn1<tm1.1Dscd> PMID:20705738
- Socs2: Socs2<em1(IMPC)H>/Socs2<em1(IMPC)H>
- Sod1: Sod1<m1H>/Sod1<m1H> PMID:25468678
- Sox21: Sox21<em1(IMPC)Mbp>/Sox21<em1(IMPC)Mbp>
- Spata7: Spata7<tm1.1(KOMP)Vlcg>/Spata7<tm1.1(KOMP)Vlcg>
- Spock1: Spock1<em1(IMPC)H>/Spock1<em1(IMPC)H>
- Spop: Spop<tm1b(KOMP)Wtsi>/Spop<+>
- Spred1: Spred1<em1(IMPC)Ccpcz>/Spred1<em1(IMPC)Ccpcz>
- Sprr1a: Sprr1a<em1(IMPC)J>/Sprr1a<em1(IMPC)J>
- Spry4: Spry4<tm1b(KOMP)Mbp>/Spry4<tm1b(KOMP)Mbp>
- Src (src proto-oncogene, non-receptor tyrosine kinase): Src<inl>/Src<inl> PMID:26464974
- Srpk3: Srpk3<tm1b(KOMP)Wtsi>/Y; Srpk3<tm1b(KOMP)Wtsi>/Srpk3<tm1b(KOMP)Wtsi>
- Ssbp2: Ssbp2<tm1b(KOMP)Wtsi>/Ssbp2<tm1b(KOMP)Wtsi>
- Ssh1 (slingshot protein phosphatase 1): Ssh1<em1(IMPC)J>/Ssh1<em1(IMPC)J>
- Sstr4: Sstr4<tm1.1(KOMP)Vlcg>/Sstr4<tm1.1(KOMP)Vlcg>
- Ssx2ip: Ssx2ip<em1(IMPC)J>/Ssx2ip<em1(IMPC)J>
- St6galnac3: St6galnac3<em1(IMPC)J>/St6galnac3<em1(IMPC)J>
- Stag3: Stag3<tm1e.1(KOMP)Wtsi>/Stag3<tm1e.1(KOMP)Wtsi>
- Stard9 (StAR related lipid transfer domain containing 9): Stard9<em#Kvau>/Stard9<em#Kvau> PMID:36861884
- Stim1 (stromal interaction molecule 1): Stim1<tm1.1Pg>/Stim1<+> PMID:31666234; Stim1<tm3Ics>/Stim1<+> PMID:30576443
- Stim2: Stim2<tm1Beni>/Stim2<tm1Beni> PMID:19843959
- Stmn2: Stmn2<em1Jmi>/Stmn2<em1Jmi> PMID:35767949; Stmn2<em1Jmi>/Stmn2<+> PMID:35767949
- Stx1a: Stx1a<tm1b(EUCOMM)Hmgu>/Stx1a<tm1b(EUCOMM)Hmgu>
- Stxbp5l: Stxbp5l<tm1.1Aljg>/Stxbp5l<tm1.1Aljg> PMID:24744148
- Surf1: Surf1<tm1Zev>/Surf1<tm1Zev> PMID:12566387
- Syap1: Syap1<tm1a(EUCOMM)Hmgu>/Y PMID:31118165
- Syce1: Syce1<tm1b(KOMP)Wtsi>/Syce1<tm1b(KOMP)Wtsi>
- Syce2: Syce2<em1(IMPC)Tcp>/Syce2<em1(IMPC)Tcp>
- Syk: Syk<tm1b(EUCOMM)Hmgu>/Syk<+>
- Syt7 (synaptotagmin VII): Syt7<tm1Nan>/Syt7<tm1Nan> PMID:12925704
- Syt8: Syt8<em1(IMPC)J>/Syt8<em1(IMPC)J>
- Tacr3: Tacr3<em1(IMPC)J>/Tacr3<em1(IMPC)J>
- Taf2: Taf2<tm1b(EUCOMM)Hmgu>/Taf2<+>
- Tafa1: Tafa1<tm1.1(KOMP)Vlcg>/Tafa1<tm1.1(KOMP)Vlcg>
- Taok1: Taok1<em1Bcgen>/Taok1<+> PMID:37656623
- Tardbp: Tardbp<Gt(RRB030)Byg>/Tardbp<+> PMID:20198480; Tardbp<Rgsc2223>/Tardbp<Rgsc2223> PMID:29764981
- Tbc1d25: Tbc1d25<em1(IMPC)Tcp>/Tbc1d25<em1(IMPC)Tcp>
- Tbc1d7 (TBC1 domain family, member 7): Tbc1d7<em1Hms>/Tbc1d7<em1Hms> PMID:35584673
- Tbcel: Tbcel<em1(IMPC)J>/Tbcel<em1(IMPC)J>
- Tcf4: Tcf4<tm1Zhu>/Tcf4<+> PMID:27568567
- Tedc2: Tedc2<em1(IMPC)J>/Tedc2<+>
- Tenm4: Tenm4<em1(IMPC)Tcp>/Tenm4<em1(IMPC)Tcp>
- Tex2: Tex2<em1(IMPC)J>/Tex2<em1(IMPC)J>
- Tex29: Tex29<tm1.1(KOMP)Vlcg>/Tex29<tm1.1(KOMP)Vlcg>
- Thra: Thra<tm1b(EUCOMM)Wtsi>/Thra<+>
- Timm23: Timm23<Gt(W023C08)Wrst>/Timm23<+> PMID:19111522
- Timp2: Timp2<em1(IMPC)Hmgu>/Timp2<em1(IMPC)Hmgu>
- Tle4: Tle4<em1(IMPC)Mbp>/Tle4<em1(IMPC)Mbp>
- Tm2d3: Tm2d3<em1(IMPC)J>/Tm2d3<+>
- Tm4sf5: Tm4sf5<em1(IMPC)Kmpc>/Tm4sf5<em1(IMPC)Kmpc>
- Tmem131: Tmem131<em1(IMPC)J>/Tmem131<+>
- Tmem138 (transmembrane protein 138): Tmem138<tm1b(EUCOMM)Wtsi>/Tmem138<tm1b(EUCOMM)Wtsi>
- Tmem184b: Tmem184b<Gt(IST10294F4)Tigm>/Tmem184b<Gt(IST10294F4)Tigm> PMID:27122027
- Tmem240 (transmembrane protein 240): Tmem240<em1(IMPC)Ccpcz>/Tmem240<em1(IMPC)Ccpcz>
- Tmem45a: Tmem45a<em1(IMPC)Mbp>/Tmem45a<em1(IMPC)Mbp>
- Tmem50b: Tmem50b<tm1b(EUCOMM)Wtsi>/Tmem50b<tm1b(EUCOMM)Wtsi>
- Tnc: Tnc<tm1Msch>/Tnc<tm1Msch> PMID:16553788
- Tnf: Tnf<Bpsm1>/Tnf<+> PMID:26195802
- Tnfaip1: Tnfaip1<tm1a(EUCOMM)Wtsi>/Tnfaip1<tm1a(EUCOMM)Wtsi>
- Tnfrsf11b: Tnfrsf11b<em1(IMPC)Mbp>/Tnfrsf11b<em1(IMPC)Mbp>
- Tnfrsf1b (tumor necrosis factor receptor superfamily, member 1b): Tnfrsf1b<tm1a(EUCOMM)Wtsi>/Tnfrsf1b<tm1a(EUCOMM)Wtsi>
- Tnks: Tnks<em1(IMPC)Hmgu>/Tnks<em1(IMPC)Hmgu>
- Tnrc6b (trinucleotide repeat containing 6b): Tnrc6b<em1(IMPC)Bay>/Tnrc6b<em1(IMPC)Bay>
- Tor1a: Tor1a<tm4.2Wtd>/Tor1a<tm4.2Wtd> PMID:26370418; Tor1a<tm2Wtd>/Tor1a<tm4.2Wtd> PMID:26370418
- Trappc9: Trappc9<tm1a(EUCOMM)Wtsi>/Trappc9<tm1a(EUCOMM)Wtsi>
- Trdmt1: Trdmt1<tm1b(EUCOMM)Hmgu>/Trdmt1<tm1b(EUCOMM)Hmgu>
- Trdn: Trdn<tm1.2Isma>/Trdn<tm1.2Isma> PMID:19843516
- Trim32: Trim32<Gt(BGA355)Byg>/Trim32<Gt(BGA355)Byg> PMID:19155210; Trim32<tm1Spc>/Trim32<tm1Spc> PMID:21775502
- Trim67: Trim67<tm1.2Slgu>/Trim67<tm1.2Slgu> PMID:29911180
- Trip13: Trip13<tm1.1(KOMP)Vlcg>/Trip13<tm1.1(KOMP)Vlcg>
- Trit1: Trit1<tm1.1(KOMP)Vlcg>/Trit1<+>
- Trmt10b: Trmt10b<em1(IMPC)J>/Trmt10b<em1(IMPC)J>
- Trmt1l: Trmt1l<Gt(W027A02)Wrst>/Trmt1l<Gt(W027A02)Wrst> PMID:17198746
- Tsnax: Tsnax<em1(IMPC)Mbp>/Tsnax<em1(IMPC)Mbp>
- Ttc7: Ttc7<em1(IMPC)J>/Ttc7<+>
- Tubb2a: Tubb2a<em1(IMPC)J>/Tubb2a<em1(IMPC)J>
- Tubb4a (tubulin, beta 4A class IVA): Tubb4a<em1Avan>/Tubb4a<em1Avan> PMID:32463361
- twit: twit/twit
- Ubash3a: Ubash3a<tm1a(KOMP)Wtsi>/Ubash3a<tm1a(KOMP)Wtsi>
- Ube2a: Ube2a<tm1.1(KOMP)Vlcg>/Ube2a<tm1.1(KOMP)Vlcg>
- Ube3b: Ube3b<Gt(RRJ142)Byg>/Ube3b<Gt(RRJ142)Byg> PMID:23200864; Ube3b<tm1a(EUCOMM)Hmgu>/Ube3b<tm1a(EUCOMM)Hmgu> PMID:30808755
- Uchl1: Uchl1<tm1Dgen>/Uchl1<tm1Dgen> PMID:22355774
- Ush1c: Ush1c<tm1a(KOMP)Wtsi>/Ush1c<tm1a(KOMP)Wtsi>
- Vcp: Vcp<tm1Itl>/Vcp<+> PMID:20957154; Vcp<tm1Itl>/Vcp<tm1Itl> PMID:23029473
- Vdr: Vdr<em1(IMPC)Hmgu>/Vdr<em1(IMPC)Hmgu>
- Vps54: Vps54<Gt(RRI497)Byg>/Vps54<wr> PMID:16244655
- Wdfy1: Wdfy1<em1(IMPC)J>/Wdfy1<em1(IMPC)J>
- Wdr24 (WD repeat domain 24): Wdr24<tm1b(KOMP)Mbp>/Wdr24<+>
- Wdr37: Wdr37<tm1a(KOMP)Wtsi>/Wdr37<tm1a(KOMP)Wtsi>
- Wdr41: Wdr41<em1(IMPC)J>/Wdr41<em1(IMPC)J>
- Wdr47: Wdr47<tm1a(EUCOMM)Wtsi>/Wdr47<tm1a(EUCOMM)Wtsi>
- Wdr81: Wdr81<em1(IMPC)J>/Wdr81<+>
- Xpnpep3: Xpnpep3<tm1.1(KOMP)Vlcg>/Xpnpep3<+>
- Xrcc5: Xrcc5<em1(IMPC)Ccpcz>/Xrcc5<em1(IMPC)Ccpcz>
- Zfp106: Zfp106<tm1a(KOMP)Wtsi>/Zfp106<tm1a(KOMP)Wtsi> PMID:26604141; Zfp106<em1Blk>/Zfp106<em1Blk> PMID:28072389; Zfp106<tm1b(KOMP)Wtsi>/Zfp106<tm1b(KOMP)Wtsi> PMID:28072389
- Zfp174: Zfp174<em1(IMPC)J>/Zfp174<em1(IMPC)J>
- Zfp329: Zfp329<em1(IMPC)J>/Zfp329<em1(IMPC)J>
- Zfp445: Zfp445<tm1b(EUCOMM)Hmgu>/Zfp445<+>
- Zfp469: Zfp469<em1(IMPC)Mbp>/Zfp469<em1(IMPC)Mbp>
- Zfp503: Zfp503<em1(IMPC)Mbp>/Zfp503<+>
- Zfp512: Zfp512<em1(IMPC)J>/Zfp512<em1(IMPC)J>
- Zmpste24: Zmpste24<tm1Sgy>/Zmpste24<tm1Sgy> PMID:12235369
- Znfx1: Znfx1<em1(IMPC)J>/Znfx1<em1(IMPC)J>
- Znhit1: Znhit1<em1(IMPC)J>/Znhit1<+>
- Zscan12: Zscan12<em1(IMPC)J>/Zscan12<em1(IMPC)J>

Phenotype: decreased grip strength
reduced ability to grasp and hold objects, often measured as time spent hanging from an object or wire
Identifier: MP:0010053
Synonyms: reduced grip strength
Parent terms: is a abnormal grip strength
